Organism: Homo sapiens
Source: Probes & Drugs

Targets (7):
- GABRG2 (gamma-aminobutyric acid type A receptor subunit gamma2): biochemical pActivity 6.29
- GABRA2 (gamma-aminobutyric acid type A receptor subunit alpha2): biochemical pActivity 6.29
- RORC (RAR related orphan receptor C): biochemical pActivity 4.95
- GABRA3 (gamma-aminobutyric acid type A receptor subunit alpha3): biochemical pActivity 6.29
- GABRB1 (gamma-aminobutyric acid type A receptor subunit beta1): biochemical pActivity 6.29
- GABRA4 (gamma-aminobutyric acid type A receptor subunit alpha4): biochemical pActivity 6.29
- GABRA1 (gamma-aminobutyric acid type A receptor subunit alpha1): biochemical pActivity 6.29

Compound: WAY-311726
